# ZNF430 (zinc finger protein 430)

Organism: Homo sapiens
Source: ChEA3 tissue library, fibroblast
Content: genes co-expressed with the factor in samples of this tissue

Co-expressed genes (300):
SLC27A5 PDCD6IPP2 SAG AP006285.1 AP006285.2 SULT2A1 RP11-455G16.1 RP11-169L17.3 AC005176.2 FBXL18 TSEN2 METTL2B TMEM213 CDH7 STAP2 TMPRSS4 NDUFA7 MTND4P30 MYLK3 CMB9-22P13.1 SIRPB2 NSUN3 ELOCP33 RPL30P14 LY9
AGMAT TLCD3B GNRHR2 IHO1 PCDHA4 DYDC1 IKZF3 RPL30P15 RP4-701O16.5 PPP1R14D FITM2 CATSPERG ZBTB8A AGBL4 GALR1 RP11-568K15.1 PIGR RP11-307A17.2 ABCG5 SPATA6L SLC36A3 AL354828.2 BCLAF3 HTN1 ALDH16A1
MPV17L SLC60A1 TSLIG3C ZNF562 FLJ42102 ZNF431 TRIM56 ODAPH RPS6KA5 PCF11 LINC02210 HMGB1P39 ZNF383 NSMCE1 TEX11 SLC13A4 ATP1A4 ABHD18 ADAM1B CCDC122 KLB CA14 KLRD1 RP11-691N7.6 CIBAR1P2
LRRC57 TMC4 MEFV CYP8B1 ZNF567 MANSC1 SPDYE11 EI24 NCMAP SCARF1 ZNF793 RDH13 LTB4R2 RNFT2 ZNF785 RP11-331G2.6 QPCTL VSIG1 GTF2IP11 LRRC37A5P DGKA ADH4 PLA2G2C SPDYE9 WHAMMP3
RP11-44D5.1 C2orf81 DCDC1 TLR10 PKD1L2 POLR2J3 PCDHA9 CEACAM22P NR5A2 ASB18 CIITA CCDC30 MRPS17 AC016712.1 SLC35D1 ZNF283 PRRG4 IAPP YWHAQP5 ABHD1 KCNB1 ZNF506 NAIF1 CYP1A2 RNF125
ZBTB8B ACOXL TCF23 SFT2D3 CYP3A43 ZNF347 ZNF674 CCDC69 C12orf76 ZNF432 AL353898.1 AK7 GPR155 ZNF8 FAM221A CYP4F11 MILR1 TLR5 ZNF844 TNFSF14 SCAI ZNF665 LRIG2 SPDYE10 MTERF4
SERPINA10 AC110926.4 CTD-3105H18.14 ACBD7 CHRNA7 ELF3 CWC25 MLXIPL ZNF169 PRR27 SPN UNC13C C2orf92 C1orf210 L2HGDH ONECUT3 ADAM32 ZNF713 HCAR1 CNKSR3 ZNF556 GNG4 ACAP1 TMEM51 SCN1A
PTCHD1 RHOG TM9SF1 STMND1 RP11-153M7.3 ASPA HELB HINFP LRG1 SRGAP1 CR1 RP11-157G21.2 CA6 TBX6 ZIK1P1 ZNF724 CFAP97D1 RP11-74M13.4 RP11-198M15.1 CATSPERB CA5A LAT KIR3DX1 Z97634.3 CYP46A1
PPP5D1P MAB21L3 DNAAF1 HAUS3 SHE HAMP ECHDC2 ZNF788P DRAXIN CCL22 ELOVL5 PDE4C CCDC38 RASGRP3 PYHIN1 KRTAP9-6 FAM227A CLEC7A ACOT11 ZNF519 AMD1P4 SLFN12L PAPOLG PTPN3 ETF1P2
RP11-231P20.2 SH2D3A AC156455.2 CREG2 HPSE EYS HNRNPA3P5 PLEKHD1 CYTH4 WNT9B DHODH SVOP SPIB LAT2 ZNF716 CXCR2 SACK1F NOS1 PRSS27 RASSF6 NLRP12 TERB1 RP11-382D8.5 SLC13A5 CFAP69
ZNF765 LAMP3 MRPS17P1 NCR1 SYNE4 RP11-111M22.2 RP11-680E19.1 ZNF675 RPAIN XPNPEP3 TNFRSF9 LAIR1 VAV1 DISP2 C4BPB SEC14L4 KIF6 RP11-365F18.3 ZC3H12D AC009967.3 MGAT4C NOTO SIGLEC8 TMEM192 ZNF681
RP11-270M14.1 TRIM73 PDE6A PMPCA NFAM1 BEND2 SPATA21 EFCAB11 PSPN AGO3 SLAMF6 PRPF38A ANKRD36BP2 RPAP2 TMEM105 ATP10B PAAF1 HOGA1 CRYBB2P1 GSDMA FCAR RP11-566K19.12 RP11-461G12.2 NWD1 ITK
